LRRC23 (Homo sapiens): relations recorded in curated interaction databases

LRRC23 interacts with AK9 (IntAct/BioGRID) [PMID 28514442, 33961781]; CD28 (HPRD) [PMID 7523532]; CEP55 (IntAct/BioGRID) [PMID 32296183]; GATB (BioGRID) [PMID 33961781]; GUF1 (BioGRID) [PMID 33961781]; IFITM3 (BioGRID) [PMID 33961781]; JMJD4 (BioGRID) [PMID 33961781]; LRRC40 (BioGRID) [PMID 33961781]; MICU2 (BioGRID) [PMID 33961781]; MTO1 (BioGRID) [PMID 33961781]; OSTN (BioGRID) [PMID 33961781]; SUGT1 (BioGRID) [PMID 33961781]; TUBA4A (BioGRID) [PMID 33961781].